Organism: Danio rerio
Source: Gene Ontology annotations
Aspect: biological process
Evidence codes: IMP mutant phenotype

Genes annotated directly (1):
- saa (serum amyloid A): acts upstream of or within positive effect, IMP PMID:30845179

Further genes annotated to more specific terms (50):
- csf1ra (colony stimulating factor 1 receptor, a)
- gsdf
- tdrd5 (tudor domain containing 5)
- bdh2 (3-hydroxybutyrate dehydrogenase 2)
- ascl1a (achaete-scute family bHLH transcription factor 1a)
- lhb (luteinizing hormone subunit beta)
- star (steroidogenic acute regulatory protein)
- tdrd1 (tudor domain containing 1)
- abhd2a (abhydrolase domain containing 2, acylglycerol lipase a)
- lepr (leptin receptor)
- nemp2 (nuclear envelope integral membrane protein 2)
- tdrd6a (tudor domain containing 6a)
- nemp1 (nuclear envelope integral membrane protein 1)
- dctn2 (dynactin subunit 2)
- mettl3 (methyltransferase like 3)
- ctbp2l (C-terminal binding protein 2, like)
- stk31 (serine/threonine kinase 31)
- buc (bucky ball)
- sclt1 (sodium channel and clathrin linker 1)
- adnpa (activity dependent neuroprotector homeobox a)
- ythdf2 (YTH N6-methyladenosine RNA binding protein F2)
- pum1 (pumilio RNA-binding family member 1)
- zar1 (zygote arrest 1)
- tdrd15 (tudor domain containing 15)
- ropn1l (rhophilin associated tail protein 1-like)
- nup210 (nucleoporin 210)
- rest (RE1-silencing transcription factor)
- scarf1 (scavenger receptor class F, member 1)
- tdrd7b (tudor domain containing 7 b)
- klf3 (KLF transcription factor 3)
- igf3 (insulin-like growth factor 3)
- ndrg4 (NDRG family member 4)
- abhd2b (abhydrolase domain containing 2, acylglycerol lipase b)
- pld6 (phospholipase D family, member 6)
- ctbp2a (C-terminal binding protein 2a)
- snap25b (synaptosome associated protein 25b)
- tp53 (tumor protein p53)
- tdrd7a (tudor domain containing 7 a)
- adnpb (activity dependent neuroprotector homeobox b)
- srrm4 (serine/arginine repetitive matrix 4)
- nsfa (N-ethylmaleimide-sensitive factor a)
- ddx5 (DEAD-box helicase 5)
- slc40a1 (solute carrier family 40 member 1)
- ptpn9a (protein tyrosine phosphatase non-receptor type 9a)
- paqr7b (progestin and adipoQ receptor family member VII, b)
- adgrb3 (adhesion G protein-coupled receptor B3)
- il1rapl1b (interleukin 1 receptor accessory protein like 1b)
- adnp2a (ADNP homeobox 2a)
- tdrd6b (tudor domain containing 6b)
- klf6a (KLF transcription factor 6a)

GO term: cell maturation
The cellular developmental process, independent of morphogenetic (shape) change, that is required for a specific cell to attain its fully functional state.
Identifier: GO:0048469
Parent terms: is a cellular developmental process; is a anatomical structure maturation; part of cell development
Child terms with annotated genes: oocyte maturation (12); epithelial cell maturation (1); oocyte construction (12); osteoclast maturation (1); neuron maturation (11); erythrocyte maturation (10); sperm capacitation (4); myoblast maturation (1)
